GO term: spermidine synthase activity
Species: Sus scrofa
Database: Gene Ontology annotations
Description: Catalysis of the reaction: S-adenosylmethioninamine + putrescine = 5'-methylthioadenosine + spermidine.
Identifier: GO:0004766
Parent terms: is a transferase activity, transferring alkyl or aryl (other than methyl) groups
Aspect: molecular function
Evidence codes: IBA biological aspect of ancestor; IEA electronic annotation

Genes annotated directly (1):
- SRM (spermidine synthase): enables, IEA; IBA
